Organism: Mus musculus
Source: Alliance of Genome Resources disease annotations
Evidence codes: IEA electronic annotation

Associated genes (1):
- Abca4 (ATP-binding cassette, sub-family A member 4): implicated via orthology, IEA based on ABCA4 (Hsa)

Disease: age related macular degeneration 2
An age related macular degeneration conferred by variation in the ABCA4 gene on chromosome 1p22.
Identifier: DOID:0110015
Synonyms: age related maculopathy 2; ARMD2
Parent terms: is a age related macular degeneration
